TBX18 (T-box transcription factor 18)
Homo sapiens, ChEA3 tissue library, innate immunity

Content: genes co-expressed with the factor in samples of this tissue

Co-expressed genes (300):
CAP1, FOXE1, XAGE1A, TMTC1, AGT, ZMPSTE24, SMAP2, PINLYP, OTX1, NKX6-1, PKDCC, ZNF280A, DCAF12L1, SPATA9, DYNLT5, SP9, ZFP69B, PCDH20, PRR32, MAGEB2, NFYC, BMP8B, PCDHGA11, XAGE1B, CTD-2620I22.2,
FOXL2, INAVA, COL9A2, C3orf80, TBX15, SPATA31F3, NKX2-4, TDO2, ROBO4, NBPF4, CYP19A1, SQLE, ADAMTS15, HMGA1P1, RP11-550F7.1, P3H1, NOMO1, SASH1, CARS1P2, PTGS1, VAV3, BARX1, KNOP1P1, TWIST1, PPP1R2P4,
RAB11FIP5, ADAMTS8, SHOX2, APOC2, TRPM8, MTSS1, CCL21, RLF, SPNS2, CSPG4P13, PPT1, YBX1P1, FOXD1, RP11-685B14.3, RP11-726G23.10, DMRT2, YBX1, ULBP2, AR, SPA17, ZFP69, SLC22A31, MTUS1, CSPG4, ERMAP,
PPFIBP1, CITED4, RFX8, SPATA31F2P, PRR16, FOXJ3, ALX4, NT5C1A, EXO5, HMGA1, RP5-1052I5.2, KLHL38, ISM1, UCN2, MCFD2, WIPF3, MYEOV, SHANK1, GLUD2, SATB2, PCM1, TRPC5OS, IGFBP3, DUSP9, ADCY8,
PABPC4, AC255361.1, ZNF684, DMRT3, RP11-403I13.9, FAM91A3P, KDM4A, RP11-201K10.3, TTC4P1, ERLIN2, NTSR1, PPCS, HMGA2, BHLHE22, VSIG2, KCNQ4, TRIT1, SLC39A14, DPEP1, PCDHB8, MAP3K7CL, PCDHB6, TTC29, MLNR, LANCL3,
SZT2, NRGN, MSL3B, RGS13, ZNF117, LRRC3B, NT5E, SLC20A1, EI24, GPC3, MEIOB, WWC2, ABCC6, DUSP7, GGTLC4P, B4GALT3, CMYA5, CTPS1, ALKAL1, PENK, ANOS1, NKX3-2, PEX5L, NOS2, FBXO28,
ENTR1P2, HSPB7, KIF17, SYNJ2, CDC42SE1, DDIT4L, C6orf120, SPRY2, CHSY3, RP11-353N4.5, HMGN2P6, WDR26, RP11-488L18.4, RP11-3J10.7, SHC1, CPNE2, A2M, HS2ST1, HDAC9, RIMS3, RP11-132M7.2, RECK, TBX3, NOMO2, NRG1,
NBPF6, SLC20A2, OXCT2, SLC25A24P2, HSPE1P3, KRT18P32, MYO1E, MFSD2A, FAM216B, RPS6KA2, S100A16, NBPF22P, TUT7, NOMO3, BMP2, CDK19, GABRR2, PPIE, ADAMTS17, SACK1B, ITGA5, DLX4, TBX2, LIMS1, TMEM184C,
KCNIP2, RP11-347H15.1, PRKCA, MMP14, EVA1A, TBX20, ERMP1, OR2I1, CDK6, SLC4A7, HSPB3, DOCK10, PRAME, RTL3, AMY1C, SLC7A2, OR1F1, LASP1, PARVA, PEAR1, GIPC3, HECA, MEIS3P2, RP11-889L3.4, C5AR2,
SLC45A3, ALX1, EDEM3, COX6A1P2, XRCC1, ITGB7, ULBP3, TRAM2, SACK1H, PRDX6, PDE1B, TSPYL5, AMMECR1, LOXL4, THAP12P3, RP11-388K12.3, PCSK6, ATP8B2, SLC41A1, IPCEF1, STK10, MYRF, MID1IP1, DOCK8, HDGF,
CBS, RPS3AP24, TBL2, SERTM2, APBB1IP, INPP4B, ADAMTS1, PGBD5, RP11-488L18.6, HEYL, RADX, FTH1P15, FAM86B3P, RNASEH1P1, FOXC2, ATP6V1B1, MYLK, RASA1, DUSP6, BX842568.2, PITX2, ROR2, ADRB1, HYDIN2, HMGN2P3,
CD109, MSN, PTPRK, PHLDA1, MT1CP, SDC2, TAF5L, CCDC144NL, ARHGAP30, VASP, NID1, TMPRSS11F, EPRS1, MTHFD1L, TEK, CCND1, NKX2-5, RGS16, SH3GLB1, FXYD6P2, NKAIN1P1, TMT1B, JCAD, HOXC8, MARVELD1
